Compound: PD085962
Species: Homo sapiens
Database: Probes & Drugs

Targets (12):
- CA1 (carbonic anhydrase 1): biochemical pActivity 9.7
- CA12 (carbonic anhydrase 12): biochemical pActivity 6.72
- CA13 (carbonic anhydrase 13): biochemical pActivity 7.52
- CA14 (carbonic anhydrase 14): biochemical pActivity 8.3
- CA2 (carbonic anhydrase 2): biochemical pActivity 7.77
- CA3 (carbonic anhydrase 3): biochemical pActivity 7.48
- CA4 (carbonic anhydrase 4): biochemical pActivity 6.8
- CA5A (carbonic anhydrase 5A): biochemical pActivity 6.54
- CA5B (carbonic anhydrase 5B): biochemical pActivity 7.66
- CA6 (carbonic anhydrase 6): biochemical pActivity 7.17
- CA7 (carbonic anhydrase 7): biochemical pActivity 7.79
- CA9 (carbonic anhydrase 9): biochemical pActivity 7.3
